BUTOXAMINE
Homo sapiens, Probes & Drugs

Targets (5):
- SCN2A (sodium voltage-gated channel alpha subunit 2): biochemical pActivity 4.57
- ADRB2 (adrenoceptor beta 2): antagonist; biochemical pActivity 6.35
- SCN3A (sodium voltage-gated channel alpha subunit 3): biochemical pActivity 4.57
- ADRB1 (adrenoceptor beta 1): biochemical pActivity 5.43
- SCN1A (sodium voltage-gated channel alpha subunit 1): biochemical pActivity 4.57
